morphogenesis of embryonic epithelium
Sus scrofa, Gene Ontology annotations

The process in which the anatomical structures of embryonic epithelia are generated and organized.

Identifier: GO:0016331
Parent terms: is a morphogenesis of an epithelium; is a embryonic morphogenesis
Child terms with annotated genes: embryonic epithelial tube formation (24); neural fold formation (1); optic cup morphogenesis involved in camera-type eye development (2); establishment or maintenance of polarity of embryonic epithelium (1)
Aspect: biological process
Evidence codes: IBA biological aspect of ancestor; IEA electronic annotation

Genes annotated directly (2):
- KDF1 (keratinocyte differentiation factor 1): involved in, IEA
- TBX18 (T-box transcription factor 18): involved in, IBA

Further genes annotated to more specific terms (26):
BMP7, CELSR1, DEAF1, FUZ, GATA3, GDNF, GREM1, HES5, IRX1, IRX2, IRX3, LRP2, MTHFD1L, OSR1, PALS1, PHACTR4, PLXNB2, PRICKLE1, RALA, SCRIB, SEMA4C, SOX11, SOX9, TGFB1, TRAF6,
VASP
